Synaptic term: postsynaptic septin cytoskeleton
Species: Homo sapiens
Database: SynGO expert annotations, shown on human orthologs
Identifier: GO:0150050
Parent terms: under postsynaptic cytoskeleton

Genes annotated directly (1):
- SEPTIN7 (septin 7): (Intact tissue, Cultured neurons, Over-expression, Antagonist / agonist, Confocal, IP + WB/MSMS) PMID 28065648
